Organism: Mus musculus
Source: TFLink, small- and large-scale evidence (part 3 of 3)

Targets, continued:
Rangap1, Rangrf, Rap1a, Rap1b, Rap1gap, Rap1gds1, Rap2a, Rapgef1, Rapgef2, Rapgef6, Rapgefl1, Raph1, Rara, Rarb, Rarg, Rars1, Rars2, Rasa1, Rasa4, Rasal2, Rasd1, Rasd2, Rasgrp2, Rasl10a, Rasl11a,
Rasl11b, Rasl2-9, Rassf1, Rassf10, Rassf3, Rassf4, Rassf5, Rassf7, Rassf8, Raver1, Rax, Rb1, Rb1cc1, Rbak, Rbbp4, Rbbp5, Rbbp6, Rbbp7, Rbbp9, Rbck1, Rbfa, Rbfox2, Rbis, Rbks, Rbl2,
Rbm10, Rbm12, Rbm12b1, Rbm12b2, Rbm14, Rbm15, Rbm15b, Rbm17, Rbm18, Rbm19, Rbm22, Rbm25, Rbm26, Rbm27, Rbm33, Rbm34, Rbm38, Rbm39, Rbm4, Rbm41, Rbm42, Rbm43, Rbm44, Rbm46, Rbm48,
Rbm4b, Rbm5, Rbm6, Rbm7, Rbm8a, Rbms1, Rbms2, Rbmx, Rbmxl1, Rbmxl2, Rbp4, Rbp7, Rbpj, Rbpms, Rbsn, Rbx1, Rc3h1, Rc3h2, Rcan1, Rcan2, Rcan3, Rcbtb1, Rcbtb2, Rcc1, Rcc1l,
Rcc2, Rce1, Rchy1, Rcl1, Rcn2, Rcn3, Rcor2, Rcor3, Rdh11, Rdh12, Rdh13, Rdh14, Rdh5, Rdm1, Rdx, Reck, Recql, Recql4, Recql5, Reep1, Reep4, Relb, Relch, Rell1, Rell2,
Renbp, Reps1, Rer1, Rere, Resf1, Retreg2, Retreg3, Retsat, Rev1, Rev3l, Rex1bd, Rexo1, Rexo2, Rexo4, Rexo5, Rfc1, Rfc2, Rfc3, Rfc4, Rfc5, Rfesd, Rffl, Rfk, Rft1, Rfwd3,
Rfx1, Rfx2, Rfx3, Rfx4, Rfx7, Rfxank, Rfxap, Rgcc, Rgl1, Rgl2, Rgmb, Rgp1, Rgs11, Rgs12, Rgs16, Rgs19, Rgs2, Rgs3, Rgs9, Rgs9bp, Rhbdd1, Rhbdd2, Rhbdd3, Rhbdf2, Rhbdl1,
Rhcg, Rhd, Rheb, Rhebl1, Rhoa, Rhob, Rhobtb2, Rhobtb3, Rhoc, Rhog, Rhoq, Rhot1, Rhot2, Rhou, Rhov, Rhpn1, Rhpn2, Ribc1, Ribc2, Ric1, Ric3, Ric8a, Ric8b, Rictor, Rida,
Rif1, Rilpl1, Rilpl2, Rimklb, Rims3, Rint1, Riok2, Riok3, Riox1, Riox2, Ripk1, Ripk2, Ripk4, Ripor2, Rit1, Rita1, Rlf, Rlim, Rln1, Rmc1, Rmdn3, Rmi1, Rmi2, Rmnd1, Rmnd5b,
Rmp64, Rnase4, Rnaseh1, Rnaseh2a, Rnaseh2c, Rnasek, Rnasel, Rnd1, Rnd3, Rnf10, Rnf103, Rnf11, Rnf111, Rnf113a1, Rnf113a2, Rnf114, Rnf115, Rnf121, Rnf122, Rnf123, Rnf126, Rnf13, Rnf130, Rnf135, Rnf14,
Rnf141, Rnf145, Rnf146, Rnf149, Rnf157, Rnf166, Rnf167, Rnf168, Rnf169, Rnf17, Rnf170, Rnf181, Rnf185, Rnf187, Rnf19a, Rnf19b, Rnf2, Rnf20, Rnf207, Rnf214, Rnf215, Rnf216, Rnf220, Rnf225, Rnf227,
Rnf24, Rnf25, Rnf26, Rnf31, Rnf32, Rnf34, Rnf38, Rnf4, Rnf41, Rnf43, Rnf44, Rnf5, Rnf6, Rnf7, Rnf7l, Rnf8, Rnft1, Rngtt, Rnmt, Rnpc3, Rnpep, Rnps1, Ro60, Robo1, Robo3,
Rock1, Rock2, Rogdi, Romo1, Ropn1l, Ror1, Rora, Rp2, Rp9, Rpa1, Rpa3, Rpain, Rpap1, Rpap2, Rpap3, Rpe, Rpf2, Rpgrip1l, Rph3a, Rpia, Rpl10, Rpl10a, Rpl10l, Rpl11, Rpl12,
Rpl13, Rpl13a, Rpl14, Rpl15, Rpl17, Rpl18, Rpl18a, Rpl19, Rpl21, Rpl22, Rpl22l1, Rpl23, Rpl23a, Rpl24, Rpl26, Rpl27, Rpl27a, Rpl28, Rpl29, Rpl3, Rpl30, Rpl32, Rpl34, Rpl35, Rpl35a,
Rpl36, Rpl36a, Rpl37, Rpl37a, Rpl38, Rpl39, Rpl4, Rpl41, Rpl5, Rpl6, Rpl7, Rpl7a, Rpl7l1, Rpl8, Rpl9, Rplp0, Rplp1, Rplp2, Rpn1, Rpn2, Rpp14, Rpp21, Rpp25, Rpp25l, Rpp30,
Rpp38, Rprd1a, Rprd1b, Rprd2, Rps10, Rps11, Rps12, Rps13, Rps14, Rps15, Rps15a, Rps16, Rps17, Rps18, Rps19, Rps19bp1, Rps2, Rps20, Rps21, Rps23, Rps23rg1, Rps24, Rps26, Rps27, Rps27a,
Rps27l, Rps28, Rps29, Rps3, Rps3a1, Rps4x, Rps5, Rps6, Rps6ka1, Rps6ka2, Rps6ka3, Rps6ka5, Rps6kb1, Rps6kb2, Rps6kc1, Rps7, Rps8, Rps9, Rpsa, Rptor, Rpusd1, Rpusd2, Rpusd3, Rpusd4, Rraga,
Rragb, Rragc, Rras2, Rrbp1, Rrm1, Rrm2, Rrm2b, Rrn3, Rrp1, Rrp12, Rrp15, Rrp1b, Rrp36, Rrp7a, Rrp8, Rrp9, Rrs1, Rsad1, Rsbn1, Rsbn1l, Rsf1, Rsl1, Rsl1d1, Rsl24d1, Rsph3b,
Rsph4a, Rsph6a, Rspry1, Rsrc1, Rsrc2, Rsrp1, Rsu1, Rtca, Rtcb, Rtel1, Rtf1, Rtf2, Rtkn, Rtkn2, Rtl6, Rtn3, Rtn4, Rtraf, Rttn, Rubcn, Rufy1, Rufy2, Rufy3, Rufy4, Rundc1,
Rundc3a, Runx1t1, Rusc1, Rusc2, Ruvbl1, Ruvbl2, Rwdd1, Rwdd2a, Rwdd3, Rwdd4a, Rxrb, Rxylt1, Ryr1, Ryr2, S100a11, S100a3, S100pbp, S1pr1, S1pr2, S1pr3, Saal1, Sac3d1, Sack1d, Sack1e, Sack1g,
Sack1h, Sacm1l, Sacs, Sae1, Safb, Safb2, Sall2, Sall4, Samd1, Samd12, Samd13, Samd14, Samd8, Samd9l, Samhd1, Samm50, Samtor, Sanbr, Sap25, Sap30, Sap30bp, Sap30l, Sapcd2, Sar1a, Sar1b,
Saraf, Sarm1, Sarnp, Sars1, Sars2, Sart1, Sart3, Sash1, Sass6, Sat1, Sat2, Satb1, Sav1, Saxo2, Saxo6, Sbds, Sbf1, Sbf2, Sbk1, Sbk2, Sbno1, Sbno2, Scaf1, Scaf11, Scaf4,
Scamp2, Scamp3, Scamp4, Scamp5, Scap, Scara5, Scarb1, Scd1, Scd2, Scfd1, Scfd2, Scg2, Scg3, Scg5, Scgb1c1, Schip1, Sclt1, Scly, Scn2a, Scn3b, Scn8a, Scnm1, Scnn1a, Scnn1g, Sco1,
Scp2, Scpep1, Scrib, Scrn1, Scrn2, Scrn3, Scrt1, Scyl1, Scyl2, Sdad1, Sdc1, Sdc2, Sdc4, Sdcbp, Sdccag8, Sde2, Sdf2, Sdhaf2, Sdhaf3, Sdhaf4, Sdhb, Sdhc, Sdhd, Sdk2, Sdr39u1,
Sec11a, Sec11c, Sec13, Sec14l1, Sec14l2, Sec14l5, Sec16a, Sec22a, Sec22b, Sec23a, Sec23b, Sec23ip, Sec24a, Sec24c, Sec31a, Sec31b, Sec61a1, Sec61a2, Sec61b, Sec61g, Sec62, Sec63, Secisbp2, Secisbp2l, Seh1l,
Sel1l, Selenof, Selenoh, Selenoi, Selenok, Selenom, Selenoo, Selenos, Selenot, Selenow, Sem1, Sema3b, Sema3e, Sema3f, Sema4b, Sema4f, Sema5b, Sema6a, Sema6b, Sema6c, Sema7a, Senp1, Senp2, Senp3, Senp5,
Senp7, Senp8, Sephs2, Sepsecs, Septin10, Septin11, Septin2, Septin3, Septin7, Septin8, Septin9, Serac1, Serbp1, Serf2, Sergef, Serhl, Serinc1, Serinc3, Serinc4, Serinc5, Serp1, Serpinb6a, Serpine1, Sertad1, Sertad2,
Sertad3, Sesn1, Sesn2, Sesn3, Set, Setd1a, Setd2, Setd3, Setd5, Setd6, Setdb2, Setmar, Setx, Sez6, Sf1, Sf3a1, Sf3a2, Sf3a3, Sf3b1, Sf3b2, Sf3b3, Sf3b4, Sf3b6, Sfi1, Sfpq,
Sfr1, Sfrp5, Sft2d1, Sft2d2, Sfxn2, Sfxn4, Sfxn5, Sgf29, Sgip1, Sgk1, Sgk3, Sgms1, Sgms2, Sgo1, Sgo2, Sgpl1, Sgsh, Sgsm1, Sgsm2, Sgsm3, Sgtb, Sh2b1, Sh2b3, Sh2d3c, Sh2d5,
Sh3bgrl, Sh3bgrl2, Sh3bgrl3, Sh3bp2, Sh3bp4, Sh3bp5, Sh3bp5l, Sh3d19, Sh3gl1, Sh3gl2, Sh3gl3, Sh3kbp1, Sh3rf3, Sh3yl1, Shank2, Shank3, Sharpin, Shb, Shc1, Shcbp1, Shcbp1l, Shf, Shfl, Shisa2, Shisa5,
Shkbp1, Shld1, Shld2, Shmt1, Shmt2, Shoc2, Shpk, Shprh, Shq1, Shroom2, Shroom3, Siae, Siah1a, Siah1b, Sidt2, Siglecl2, Sigmar1, Sik2, Sik3, Sike1, Simc1, Sin3a, Sin3b, Sipa1, Sipa1l1,
Sipa1l3, Sir2l1, Sirt1, Sirt2, Sirt3, Sirt4, Sirt6, Sirt7, Siva1, Six1, Six4, Six5, Six6, Ska1, Ska3, Skap1, Ski, Skic2, Skic8, Skp1, Skp2, Slain1, Slain2, Slbp, Slc10a3,
Slc10a7, Slc11a2, Slc12a2, Slc12a4, Slc12a6, Slc12a7, Slc12a8, Slc12a9, Slc13a4, Slc15a1, Slc15a4, Slc16a1, Slc16a10, Slc16a3, Slc16a6, Slc17a5, Slc17a6, Slc19a2, Slc19a3, Slc1a1, Slc1a2, Slc1a4, Slc1a5, Slc20a1, Slc22a15,
Slc22a17, Slc22a21, Slc22a23, Slc22a5, Slc22a7, Slc23a1, Slc23a2, Slc25a1, Slc25a10, Slc25a11, Slc25a12, Slc25a15, Slc25a16, Slc25a17, Slc25a20, Slc25a25, Slc25a26, Slc25a27, Slc25a28, Slc25a29, Slc25a3, Slc25a30, Slc25a32, Slc25a34, Slc25a35,
Slc25a36, Slc25a38, Slc25a39, Slc25a4, Slc25a40, Slc25a42, Slc25a44, Slc25a45, Slc25a46, Slc25a51, Slc25a53, Slc26a11, Slc26a2, Slc26a6, Slc27a4, Slc29a1, Slc29a3, Slc2a1, Slc2a13, Slc2a3, Slc2a4, Slc2a5, Slc2a6, Slc2a8, Slc30a2,
Slc30a5, Slc30a6, Slc30a7, Slc30a9, Slc31a1, Slc31a2, Slc33a1, Slc33a2, Slc35a1, Slc35a2, Slc35a4, Slc35a5, Slc35b1, Slc35b2, Slc35b3, Slc35b4, Slc35d1, Slc35e1, Slc35e2, Slc35e3, Slc35f5, Slc35f6, Slc35g1, Slc35h1, Slc36a1,
Slc37a3, Slc38a10, Slc38a12, Slc38a2, Slc38a3, Slc38a4, Slc38a6, Slc38a7, Slc38a9, Slc39a1, Slc39a11, Slc39a13, Slc39a14, Slc39a3, Slc39a4, Slc39a6, Slc39a7, Slc39a8, Slc39a9, Slc3a2, Slc41a1, Slc41a3, Slc43a1, Slc44a2, Slc44a3,
Slc44a4, Slc45a4, Slc47a1, Slc48a1, Slc49a3, Slc4a11, Slc4a1ap, Slc4a2, Slc4a7, Slc4a8, Slc50a1, Slc52a2, Slc52a3, Slc5a3, Slc5a6, Slc60a1, Slc60a2b, Slc61a1, Slc66a1, Slc66a2, Slc67a2, Slc68a1, Slc68a2, Slc6a16, Slc6a19,
Slc6a21, Slc6a6, Slc6a8, Slc6a9, Slc71a2, Slc72a1, Slc75a1, Slc7a1, Slc7a5, Slc7a6, Slc7a6os, Slc7a7, Slc7a9, Slc8b1, Slc9a1, Slc9a5, Slc9a7, Slc9a8, Slc9b1, Slco4a1, Slco4c1, Slco5a1, Slf1, Slf2, Slfn9,
Slirp, Slit2, Slit3, Slitrk5, Slk, Slmap, Slpi, Sltm, Slu7, Slx1b, Slx4, Slx4ip, Slx9, Smad1, Smad4, Smad5, Smad7, Smap2, Smarca4, Smarca5, Smarcad1, Smarcal1, Smarcb1, Smarcc1, Smarcc2,
Smarcd1, Smarcd2, Smarcd3, Smarce1, Smc1a, Smc1b, Smc3, Smc4, Smc5, Smc6, Smcr8, Smdt1, Smg1, Smg5, Smg7, Smg8, Smg9, Smim1, Smim10l2a, Smim11, Smim13, Smim14, Smim17, Smim19, Smim26,
Smim30, Smim33, Smim7, Smim8, Smn1, Smndc1, Smo, Smoc1, Smox, Smpd1, Smpd2, Smpd3, Smpd4, Smtn, Smtnl2, Smu1, Smurf1, Smurf2, Smyd2, Smyd3, Smyd4, Smyd5, Snai1, Snai2, Snai3,
Snap23, Snap29, Snap47, Snapc1, Snapc2, Snapc3, Snapc4, Snapc5, Snapin, Sncb, Sned1, Snf8, Snhg11, Snhg16, Snip1, Snn, Snrk, Snrnp200, Snrnp25, Snrnp27, Snrnp40, Snrnp48, Snrnp70, Snrpa, Snrpa1,
Snrpb, Snrpb2, Snrpc, Snrpd1, Snrpd2, Snrpd3, Snrpe, Snrpf, Snrpg, Snrpn, Sntb2, Sntg1, Sntg2, Snu13, Snupn, Snurf, Snw1, Snx1, Snx10, Snx11, Snx12, Snx13, Snx14, Snx16, Snx17,
Snx18, Snx19, Snx2, Snx21, Snx22, Snx27, Snx29, Snx3, Snx30, Snx32, Snx33, Snx4, Snx5, Snx6, Snx8, Snx9, Soat1, Socs2, Socs3, Socs4, Socs5, Socs7, Sod1, Son, Sorcs2,
Sord, Sorl1, Sort1, Sos1, Sos2, Sowahb, Sowahc, Sox11, Sox12, Sox13, Sox15, Sox18, Sox4, Sox8, Sp3, Sp4, Spa17, Spaca6, Spaca9, Spag1, Spag16, Spag4, Spag5, Spag6, Spag9,
Sparc, Spart, Spast, Spata1, Spata13, Spata17, Spata2, Spata20, Spata22, Spata24, Spata2l, Spata31e2, Spata32, Spata33, Spata6l, Spata7, Spats1, Spats2, Spc24, Spc25, Spcs1, Spcs2, Spcs3, Spdl1, Spdya,
Spdye4b, Specc1, Specc1l, Spef1, Spef1l, Spg11, Spg21, Spg7, Sphk2, Spic, Spice1, Spidr, Spin4, Spindoc, Spink10, Spink2, Spint1, Spint2, Spmip7, Spns1, Spop, Spopl, Spout1, Spp1, Sppl2b,
Sppl3, Spr, Spred1, Spred2, Sprtn, Spry1, Spry2, Spry4, Spryd3, Spryd4, Spryd7, Spsb1, Spsb3, Sptan1, Sptb, Sptbn1, Sptbn4, Sptlc1, Sptlc2, Sptssa, Spty2d1, Sqle, Sqstm1, Sra1, Srcap,
Srcin1, Srd5a1, Srd5a3, Srebf1, Srebf2, Srf, Srfbp1, Srgap1, Srgap2, Srl, Srm, Srp14, Srp19, Srp68, Srp72, Srp9, Srpk1, Srpra, Srprb, Srr, Srrd, Srrm1, Srrm2, Srrm3, Srrm4,
Srrt, Srsf1, Srsf10, Srsf11, Srsf2, Srsf3, Srsf4, Srsf5, Srsf6, Srsf7, Srsf9, Srxn1, Ss18, Ss18l1, Ss18l2, Ssb, Ssbp1, Ssbp2, Ssbp4, Ssc4d, Ssh2, Ssh3, Ssmem1, Ssna1, Ssr1,
Ssr2, Ssr3, Ssr4, Ssrp1, Ssu72, Ssx2ip, St13, St14, St3gal2, St3gal3, St3gal4, St6gal1, St6galnac3, St6galnac4, St6galnac6, St7l, St8sia1, St8sia4, Stag1, Stag3, Stam, Stam2, Stambp, Stap2, Stard3,
Stard3nl, Stard4, Stard5, Stard7, Stard9, Stat6, Stau1, Stbd1, Stc2, Steap1, Stil, Stim1, Stim2, Stimate, Stip1, Stk10, Stk11, Stk11ip, Stk16, Stk17b, Stk24, Stk25, Stk3, Stk32a, Stk32c,
Stk35, Stk36, Stk38l, Stk4, Stk40, Stkld1, Stmn1, Stn1, Stom, Stoml1, Stoml2, Ston1, Ston2, Stox2, Stpg1, Stpg3, Strada, Stradb, Strap, Strbp, Strip1, Strip2, Strn3, Stt3a, Stt3b,
Stub1, Stum, Stx12, Stx16, Stx17, Stx18, Stx2, Stx3, Stx4a, Stx6, Stx7, Stx8, Stxbp2, Stxbp3, Stxbp4, Stxbp5l, Stxbp6, Styx, Styxl1, Sub1, Sucla2, Suclg1, Suclg2, Suco, Suds3,
Sufu, Sugct, Sugp1, Sugp2, Sugt1, Sulf1, Sulf2, Sult6b1, Sumf1, Sumf2, Sumo1, Sumo2, Sumo3, Sun1, Sun2, Supt16, Supt20, Supt3, Supt4a, Supt5, Supt6, Supt7l, Supv3l1, Surf1, Surf2,
Surf4, Surf6, Susd2, Susd3, Susd6, Suv39h1, Suv39h2, Suz12, Svop, Swap70, Swi5, Swsap1, Swt1, Sybu, Syce1, Syce2, Sycp1, Syf2, Syk, Sympk, Syn1, Syn2, Syn3, Syna, Syncrip,
Syne2, Syne4, Syngr1, Syngr2, Syngr4, Synj1, Synj2bp, Synm, Synrg, Syp, Sys1, Syt11, Syt14, Syt3, Syt7, Syt9, Syvn1, Szrd1, Szt2, Tab1, Tab2, Tab3, Tacc1, Tacc3, Taco1,
Tada2a, Tada2b, Tada3, Taf1, Taf10, Taf11, Taf12, Taf13, Taf15, Taf1a, Taf1b, Taf1c, Taf1d, Taf3, Taf4, Taf4b, Taf5, Taf5l, Taf6, Taf6l, Taf7, Taf8, Taf9, Tagln2, Tagln3,
Taldo1, Tamalin, Tamm41, Tanc1, Tango2, Tango6, Tank, Taok1, Taok2, Taok3, Tap2, Tapbp, Tarbp1, Tarbp2, Tardbp, Tars1, Tars2, Tars3, Tas1r1, Tasor, Tasor2, Tasp1, Tatdn1, Tatdn3, Tax1bp1,
Tax1bp3, Taz, Tbata, Tbc1d1, Tbc1d10a, Tbc1d10b, Tbc1d10c, Tbc1d12, Tbc1d13, Tbc1d14, Tbc1d15, Tbc1d17, Tbc1d19, Tbc1d2, Tbc1d20, Tbc1d22a, Tbc1d23, Tbc1d24, Tbc1d25, Tbc1d31, Tbc1d32, Tbc1d4, Tbc1d5, Tbc1d7, Tbc1d8,
Tbc1d8b, Tbc1d9, Tbc1d9b, Tbca, Tbcb, Tbcc, Tbccd1, Tbcd, Tbce, Tbcel, Tbk1, Tbkbp1, Tbl2, Tbl3, Tbp, Tbpl1, Tbrg1, Tbrg4, Tbx20, Tbx3, Tbx6, Tc2n, Tcaf1, Tcaf2, Tcaim,
Tcam1, Tcea1, Tcea2, Tceal9, Tceanc, Tceanc2, Tcerg1, Tcerg1l, Tcf15, Tcf19, Tcf24, Tcf25, Tcf3, Tcf4, Tcf7l2, Tchp, Tcim, Tcirg1, Tcl1, Tcn2, Tcof1, Tcp1, Tcp11, Tcta, Tctn1,
Tdg, Tdh, Tdp1, Tdp2, Tdrd12, Tdrd3, Tdrd6, Tdrkh, Tead3, Tecpr1, Tecpr2, Tecr, Tedc1, Tedc2, Telo2, Ten1, Tent2, Tent4a, Tent4b, Tent5b, Tent5c, Tepsin, Terb1, Terf1, Terf2,
Terf2ip, Tert, Tesk2, Tesmin, Tet2, Tet3, Tex10, Tex14, Tex19.1, Tex2, Tex22, Tex261, Tex30, Tex9, Tfam, Tfb2m, Tfcp2, Tfcp2l1, Tfdp2, Tfeb, Tfg, Tfip11, Tfpt, Tfrc, Tgds,
Tgfa, Tgfb3, Tgfbi, Tgfbr1, Tgfbrap1, Tgif2, Tgoln1, Tgs1, Thada, Thap1, Thap11, Thap12, Thap2, Thap3, Thap4, Thap7, Them4, Them6, Them7, Themis2, Thg1l, Thnsl1, Thoc1, Thoc2, Thoc3,
Thoc6, Thop1, Thpo, Thsd7b, Thtpa, Thumpd1, Thumpd2, Thumpd3, Thyn1, Tia1, Ticam1, Ticrr, Tigar, Tigd2, Tigd3, Tigd5, Timm10, Timm10b, Timm13, Timm17a, Timm17b, Timm21, Timm22, Timm23, Timm44,
Timm50, Timm8b, Timm9, Timmdc1, Timp1, Tinf2, Tiparp, Tipin, Tiprl, Tirap, Tjap1, Tjp1, Tjp2, Tk1, Tk2, Tkt, Tktl2, Tlcd1, Tlcd2, Tlcd3a, Tlcd5, Tle1, Tle3, Tle4, Tlk1,
Tlk2, Tln1, Tm2d1, Tm2d2, Tm2d3, Tm7sf2, Tm9sf1, Tm9sf2, Tm9sf4, Tma16, Tma7, Tmbim4, Tmbim6, Tmc4, Tmcc1, Tmcc2, Tmco1, Tmco6, Tmed1, Tmed10, Tmed2, Tmed3, Tmed4, Tmed5, Tmed6,
Tmed9, Tmeff2, Tmem101, Tmem102, Tmem106a, Tmem106b, Tmem106c, Tmem107, Tmem108, Tmem109, Tmem11, Tmem115, Tmem116, Tmem120a, Tmem120b, Tmem123, Tmem126a, Tmem126b, Tmem127, Tmem128, Tmem129, Tmem131, Tmem131l, Tmem132a, Tmem132c,
Tmem135, Tmem139, Tmem143, Tmem147, Tmem14c, Tmem151a, Tmem151b, Tmem154, Tmem158, Tmem160, Tmem161a, Tmem161b, Tmem163, Tmem165, Tmem167, Tmem167b, Tmem168, Tmem169, Tmem170, Tmem170b, Tmem175, Tmem177, Tmem178b, Tmem179, Tmem179b,
Tmem18, Tmem183a, Tmem184a, Tmem184b, Tmem184c, Tmem185b, Tmem19, Tmem191, Tmem192, Tmem196, Tmem198, Tmem201, Tmem203, Tmem208, Tmem209, Tmem214, Tmem216, Tmem217, Tmem217b, Tmem218, Tmem219, Tmem220, Tmem221, Tmem222, Tmem223,
Tmem229b, Tmem230, Tmem231, Tmem234, Tmem237, Tmem238, Tmem242, Tmem243, Tmem245, Tmem248, Tmem25, Tmem256, Tmem259, Tmem260, Tmem263, Tmem266, Tmem267, Tmem268, Tmem270, Tmem33, Tmem35b, Tmem38a, Tmem38b, Tmem39a, Tmem39b,
Tmem40, Tmem41a, Tmem41b, Tmem43, Tmem45a, Tmem47, Tmem50a, Tmem50b, Tmem51, Tmem52, Tmem59, Tmem59l, Tmem60, Tmem63b, Tmem63c, Tmem64, Tmem65, Tmem67, Tmem68, Tmem69, Tmem70, Tmem74, Tmem79, Tmem80, Tmem82,
Tmem87a, Tmem87b, Tmem8b, Tmem9, Tmem91, Tmem94, Tmem97, Tmem9b, Tmf1, Tmod2, Tmod3, Tmpo, Tmppe, Tmprss12, Tmsb10, Tmsb15b1, Tmsb15l, Tmsb4x, Tmt1a, Tmtc1, Tmtc2, Tmtc4, Tmub1, Tmub2, Tmx1,
Tmx2, Tmx3, Tmx4, Tnfaip1, Tnfaip3, Tnfaip6, Tnfaip8, Tnfaip8l1, Tnfrsf10b, Tnfrsf12a, Tnfrsf1b, Tnfrsf21, Tnfrsf22, Tnfrsf9, Tnip1, Tnip2, Tnk1, Tnks, Tnks2, Tnni3, Tnnt1, Tnpo1, Tnpo2, Tnrc18, Tnrc6b,
Tnrc6c, Tns1, Tob1, Tob2, Togaram1, Tollip, Tom1, Tom1l1, Tomm20, Tomm20l, Tomm22, Tomm34, Tomm40, Tomm40l, Tomm5, Tomm6, Tomm7, Tomm70a, Top1, Top1mt, Top2a, Top2b, Top3a, Top6bl, Topbp1,
Topors, Tor1a, Tor1aip1, Tor1aip2, Tor1b, Tor2a, Tor3a, Tor4a, Tox4, Tpbg, Tpcn1, Tpcn2, Tpd52, Tpd52l1, Tpd52l2, Tpgs1, Tpgs2, Tph2, Tpi1, Tpk1, Tpm1, Tpm2, Tpm3, Tpmt, Tpp1,
Tppp, Tpr, Tprkb, Tprn, Tpst2, Tpt1, Tpx2, Tra2a, Tra2b, Trabd, Trabd2b, Traf2, Traf4, Traf5, Traf6, Traf7, Trafd1, Traj32, Trak2, Tram1, Tram2, Trap1, Trap1a, Trappc1, Trappc10,
Trappc11, Trappc12, Trappc13, Trappc14, Trappc2, Trappc2b, Trappc2l, Trappc3, Trappc6a, Trappc6b, Trappc8, Trdmt1, Trex1, Triap1, Trib1, Trib3, Trim11, Trim12c, Trim13, Trim14, Trim16, Trim17, Trim2, Trim23, Trim24,
Trim25, Trim26, Trim27, Trim28, Trim3, Trim32, Trim34a, Trim35, Trim37, Trim39, Trim41, Trim44, Trim45, Trim46, Trim47, Trim52, Trim56, Trim59, Trim6, Trim68, Trim71, Trim8, Triobp, Trip10, Trip11,
Trip12, Trip13, Trip4, Trir, Trit1, Trmo, Trmt1, Trmt10a, Trmt10b, Trmt10c, Trmt11, Trmt112, Trmt13, Trmt1l, Trmt2a, Trmt44, Trmt5, Trmt6, Trmt61a, Trmu, Trnau1ap, Trnp1, Trnt1, Tro, Troap,
Trp53, Trp53bp1, Trp53bp2, Trp53i13, Trp53inp1, Trp53rka, Trp53rkb, Trpc1, Trpc4ap, Trpm7, Trpm8, Trpt1, Trpv2, Trrap, Trub1, Trub2, Tsacc, Tsc2, Tsc22d1, Tsc22d2, Tsen15, Tsen34, Tsfm, Tsga10, Tshr,
Tsku, Tsnax, Tsnaxip1, Tspan13, Tspan14, Tspan17, Tspan3, Tspan31, Tspan33, Tspan4, Tspan5, Tspan9, Tspear, Tspo, Tspoap1, Tspyl1, Tspyl2, Tspyl3, Tspyl4, Tsr1, Tsr2, Tsr3, Tssc4, Tssk6, Tst,
Tstd2, Tstd3, Ttc1, Ttc13, Ttc14, Ttc17, Ttc19, Ttc21a, Ttc21b, Ttc23, Ttc24, Ttc27, Ttc32, Ttc33, Ttc38, Ttc39a, Ttc39b, Ttc39d, Ttc4, Ttc41, Ttc5, Ttc7, Ttc7b, Ttc8, Ttc9b,
Ttc9c, Ttf1, Ttf2, Tti1, Tti2, Ttk, Ttl, Ttll1, Ttll10, Ttll12, Ttll13, Ttll4, Ttll5, Ttll9, Ttn, Ttpal, Ttyh1, Ttyh2, Ttyh3, Tuba1a, Tuba1b, Tuba4a, Tubb2a, Tubb2b, Tubb3,
Tubb4b, Tubb5, Tubb6, Tubd1, Tube1, Tubg1, Tubg2, Tubgcp3, Tubgcp4, Tubgcp5, Tubgcp6, Tufm, Tuft1, Tulp1, Tulp2, Tulp3, Tusc2, Tusc3, Tut1, Tut4, Tut7, Tvp23a, Tvp23b, Twf1, Twf2,
Twnk, Twsg1, Txlna, Txlng, Txn1, Txn2, Txndc11, Txndc12, Txndc15, Txndc16, Txndc17, Txndc5, Txndc9, Txnip, Txnl4a, Txnrd1, Txnrd2, Tyms, Tyro3, Tysnd1, Tyw1, Tyw2, Tyw3, Tyw5, U2af1,
U2af1l4, U2surp, Uaca, Uap1, Uap1l1, Uba1, Uba2, Uba3, Uba5, Uba52, Uba6, Ubald1, Ubald2, Ubap1, Ubap2, Ubap2l, Ubash3a, Ubb, Ubc, Ube2a, Ube2c, Ube2d1, Ube2d2a, Ube2d3, Ube2e1,
Ube2e3, Ube2g1, Ube2h, Ube2j2, Ube2k, Ube2l3, Ube2m, Ube2n, Ube2q1, Ube2q2, Ube2ql1, Ube2r2, Ube2t, Ube2v1, Ube2w, Ube2z, Ube3a, Ube3b, Ube3c, Ube3d, Ube4a, Ube4b, Ubfd1, Ubiad1, Ubl3,
Ubl4a, Ubl5, Ubl7, Ublcp1, Ubn1, Ubn2, Ubox5, Ubp1, Ubqln1, Ubqln2, Ubqln4, Ubr1, Ubr2, Ubr3, Ubr4, Ubr5, Ubtd1, Ubtd2, Ubxn1, Ubxn10, Ubxn11, Ubxn2a, Ubxn2b, Ubxn6, Ubxn7,
Uchl1, Uchl3, Uchl5, Uck1, Uck2, Ucp2, Uevld, Ufd1, Ufl1, Ufsp1, Ufsp2, Ugdh, Uggt1, Ugp2, Uhmk1, Uhrf1, Uhrf2, Uimc1, Ulk1, Ulk2, Ulk4, Umad1, Umps, Unc119, Unc119b,
Unc13a, Unc13b, Unc45a, Unc50, Unc5b, Unk, Unkl, Upf1, Upf2, Upf3a, Upf3b, Upp1, Uqcc1, Uqcc2, Uqcc3, Uqcc4, Uqcc5, Uqcc6, Uqcr10, Uqcr11, Uqcrb, Uqcrc1, Uqcrc2, Uqcrfs1, Uqcrh,
Uqcrq, Urah, Urb1, Urb2, Urgcp, Urm1, Urod, Uros, Usb1, Use1, Usf1, Usf2, Ush1c, Ush1g, Uso1, Usp1, Usp10, Usp11, Usp14, Usp15, Usp16, Usp19, Usp2, Usp20, Usp21,
Usp22, Usp24, Usp25, Usp27x, Usp28, Usp29, Usp30, Usp31, Usp32, Usp33, Usp34, Usp35, Usp36, Usp37, Usp38, Usp39, Usp4, Usp40, Usp42, Usp43, Usp45, Usp47, Usp48, Usp5, Usp53,
Usp6nl, Usp8, Usp9x, Uspl1, Utf1, Utp11, Utp14a, Utp14b, Utp15, Utp20, Utp23, Utp25, Utp3, Utp4, Utp6, Uvrag, Uvssa, Uxs1, Uxt, Vac14, Vamp1, Vamp3, Vamp4, Vamp8, Vangl1,
Vangl2, Vapa, Vapb, Vars1, Vars2, Vash2, Vasn, Vasp, Vav2, Vbp1, Vcf1, Vcf2, Vcl, Vcp, Vcpip1, Vcpkmt, Vdac1, Vdac2, Vdac3, Vegfa, Vgll3, Vgll4, Vhl, Vill, Vim,
Vipas39, Virma, Vkorc1, Vkorc1l1, Vma12, Vma22, Vmac, Vmn1r4, Vmp1, Vps11, Vps13a, Vps13b, Vps13c, Vps13d, Vps16, Vps18, Vps25, Vps26a, Vps26b, Vps26c, Vps28, Vps29, Vps33a, Vps33b, Vps35,
Vps35l, Vps36, Vps37a, Vps39, Vps41, Vps45, Vps4a, Vps4b, Vps50, Vps51, Vps52, Vps53, Vps72, Vps8, Vps9d1, Vrk1, Vrk2, Vrk3, Vsig10, Vsir, Vta1, Vti1a, Vti1b, Vwa1, Vwa3b,
Vwa5a, Vwa8, Vwc2l, Vwf, Wac, Wapl, Wars1, Wars2, Wasf1, Wasf2, Washc1, Washc2, Washc3, Washc4, Washc5, Wasl, Wbp1, Wbp11, Wbp1l, Wbp2, Wbp4, Wdcp, Wdfy1, Wdfy2, Wdfy3,
Wdhd1, Wdpcp, Wdr1, Wdr11, Wdr12, Wdr18, Wdr19, Wdr24, Wdr25, Wdr26, Wdr3, Wdr31, Wdr33, Wdr35, Wdr36, Wdr37, Wdr4, Wdr41, Wdr43, Wdr44, Wdr45b, Wdr46, Wdr48, Wdr5, Wdr53,
Wdr54, Wdr55, Wdr59, Wdr5b, Wdr6, Wdr62, Wdr7, Wdr70, Wdr73, Wdr74, Wdr75, Wdr76, Wdr77, Wdr81, Wdr82, Wdr83, Wdr83os, Wdr86, Wdr89, Wdr90, Wdr91, Wdr93, Wdtc1, Wee1, Wfdc3,
Whamm, Whr1, Whrn, Wif1, Wipf1, Wipf2, Wipi1, Wipi2, Wiz, Wnk1, Wnt3, Wnt7a, Wrap53, Wrap73, Wrnip1, Wsb1, Wsb2, Wtap, Wwc2, Wwp1, Wwp2, Wwtr1, Xab2, Xaf1, Xbp1,
Xkr5, Xkr6, Xkr8, Xndc1, Xntrpc, Xpa, Xpc, Xpnpep1, Xpnpep3, Xpo1, Xpo4, Xpo5, Xpo6, Xpot, Xpr1, Xrcc1, Xrcc2, Xrcc3, Xrcc4, Xrcc5, Xrcc6, Xrn1, Xrn2, Xrra1, Xtbd1,
Xxylt1, Yae1d1, Yap1, Yars1, Yars2, Ybx1, Ybx2, Ybx3, Ydjc, Yeats2, Yeats4, Yif1b, Yipf1, Yipf2, Yipf3, Yipf5, Yipf6, Yjefn3, Yju2, Yju2b, Ylpm1, Yme1l1, Ypel2, Ypel3, Ypel5,
Yrdc, Ythdc1, Ythdf1, Ythdf2, Ythdf3, Ywhab, Ywhae, Ywhag, Ywhah, Ywhaq, Ywhaz, Yy1, Yy2, Zbed4, Zbed6, Zbtb1, Zbtb11, Zbtb14, Zbtb17, Zbtb21, Zbtb22, Zbtb24, Zbtb25, Zbtb26, Zbtb3,
Zbtb32, Zbtb33, Zbtb34, Zbtb35, Zbtb37, Zbtb38, Zbtb40, Zbtb41, Zbtb42, Zbtb43, Zbtb44, Zbtb45, Zbtb48, Zbtb49, Zbtb5, Zbtb6, Zbtb7a, Zbtb7b, Zbtb8b, Zbtb8os, Zbtb9, Zc2hc1a, Zc3h10, Zc3h11a, Zc3h12a,
Zc3h12c, Zc3h13, Zc3h14, Zc3h15, Zc3h18, Zc3h3, Zc3h4, Zc3h6, Zc3h8, Zc3hav1, Zc3hc1, Zcchc10, Zcchc14, Zcchc17, Zcchc18, Zcchc24, Zcchc3, Zcchc4, Zcchc7, Zcchc8, Zcchc9, Zcrb1, Zcwpw1, Zdhhc12, Zdhhc14,
Zdhhc16, Zdhhc17, Zdhhc18, Zdhhc2, Zdhhc20, Zdhhc21, Zdhhc24, Zdhhc3, Zdhhc4, Zdhhc5, Zdhhc6, Zdhhc7, Zdhhc9, Zeb1, Zer1, Zfand2a, Zfand2b, Zfand3, Zfand5, Zfand6, Zfas1, Zfat, Zfc3h1, Zfhx2, Zfp1,
Zfp1004, Zfp1006, Zfp1008, Zfp105, Zfp106, Zfp11, Zfp110, Zfp111, Zfp112, Zfp113, Zfp114, Zfp119a, Zfp119b, Zfp12, Zfp128, Zfp13, Zfp141, Zfp142, Zfp143, Zfp146, Zfp148, Zfp157, Zfp160, Zfp169, Zfp174,
Zfp182, Zfp184, Zfp185, Zfp189, Zfp2, Zfp202, Zfp207, Zfp213, Zfp217, Zfp219, Zfp229, Zfp235, Zfp236, Zfp239, Zfp24, Zfp248, Zfp251, Zfp26, Zfp260, Zfp263, Zfp267, Zfp273, Zfp275, Zfp276, Zfp277,
Zfp28, Zfp280b, Zfp280d, Zfp281, Zfp282, Zfp286, Zfp287, Zfp292, Zfp296, Zfp30, Zfp316, Zfp318, Zfp319, Zfp322a, Zfp324, Zfp329, Zfp334, Zfp335, Zfp341, Zfp345, Zfp346, Zfp35, Zfp354a, Zfp354b, Zfp354c,
Zfp358, Zfp36, Zfp365, Zfp367, Zfp369, Zfp36l1, Zfp36l2, Zfp37, Zfp382, Zfp383, Zfp384, Zfp386, Zfp39, Zfp395, Zfp397, Zfp398, Zfp40, Zfp407, Zfp408, Zfp41, Zfp414, Zfp418, Zfp420, Zfp422, Zfp426,
Zfp428, Zfp429, Zfp438, Zfp444, Zfp446, Zfp449, Zfp451, Zfp454, Zfp455, Zfp456, Zfp457, Zfp458, Zfp459, Zfp46, Zfp462, Zfp467, Zfp473, Zfp493, Zfp507, Zfp51, Zfp512, Zfp512b, Zfp513, Zfp516, Zfp518a,
Zfp518b, Zfp526, Zfp532, Zfp551, Zfp558, Zfp560, Zfp563, Zfp566, Zfp568, Zfp57, Zfp574, Zfp575, Zfp579, Zfp58, Zfp580, Zfp583, Zfp593, Zfp595, Zfp597, Zfp598, Zfp599, Zfp60, Zfp606, Zfp609, Zfp61,
Zfp612, Zfp617, Zfp619, Zfp62, Zfp622, Zfp623, Zfp628, Zfp629, Zfp637, Zfp638, Zfp639, Zfp64, Zfp644, Zfp646, Zfp65, Zfp652, Zfp653, Zfp655, Zfp658, Zfp661, Zfp664, Zfp667, Zfp668, Zfp672, Zfp68,
Zfp688, Zfp69, Zfp691, Zfp692, Zfp696, Zfp7, Zfp706, Zfp707, Zfp708, Zfp712, Zfp719, Zfp729a, Zfp729b, Zfp738, Zfp74, Zfp747, Zfp747l1, Zfp748, Zfp750, Zfp759, Zfp760, Zfp763, Zfp764, Zfp764l1, Zfp768,
Zfp770, Zfp771, Zfp784, Zfp786, Zfp788, Zfp790, Zfp791, Zfp799, Zfp800, Zfp81, Zfp811, Zfp819, Zfp82, Zfp820, Zfp821, Zfp825, Zfp827, Zfp830, Zfp839, Zfp84, Zfp846, Zfp850, Zfp865, Zfp866, Zfp867,
Zfp87, Zfp871, Zfp874a, Zfp874b, Zfp879, Zfp882, Zfp9, Zfp90, Zfp93, Zfp932, Zfp933, Zfp935, Zfp936, Zfp938, Zfp94, Zfp940, Zfp941, Zfp945, Zfp946, Zfp948, Zfp949, Zfp950, Zfp951, Zfp953, Zfp954,
Zfp956, Zfp958, Zfp959, Zfp960, Zfp961, Zfp972, Zfp974, Zfp975, Zfp976, Zfp977, Zfp981, Zfp985, Zfp989, Zfp994, Zfp995, Zfp998, Zfpl1, Zfpm1, Zfr, Zfr2, Zfyve1, Zfyve16, Zfyve19, Zfyve21, Zfyve26,
Zfyve27, Zfyve28, Zgpat, Zgrf1, Zhx1, Zhx3, Zic3, Zik1, Zim1, Zkscan1, Zkscan14, Zkscan17, Zkscan2, Zkscan3, Zkscan4, Zkscan5, Zkscan6, Zkscan8, Zmat1, Zmat2, Zmat3, Zmat5, Zmiz2, Zmpste24, Zmym1,
Zmym2, Zmym3, Zmym4, Zmym6, Zmynd12, Zmynd19, Zmynd8, Znfx1, Zng1, Znhit1, Znhit2, Znhit3, Znhit6, Znrd2, Znrf2, Znrf3, Zpbp, Zpbp2, Zpr1, Zranb1, Zranb2, Zranb3, Zrsr2-ps1, Zscan12, Zscan2,
Zscan20, Zscan21, Zscan22, Zscan25, Zscan26, Zscan29, Zswim1, Zswim3, Zswim4, Zswim6, Zswim7, Zswim9, Zup1, Zw10, Zwilch, Zwint, Zxdc, Zyg11b, Zyx, Zzef1, Zzz3

Transcription factor: Ncapd3 (non-SMC condensin II complex, subunit D3)
